Therapeutic Target Database, clinical trial target

Drugs by highest clinical status
Phase 1: ASP8731

Function: Binds to NF-E2 DNA binding sites. Play important roles in coordinating transcription activation and repression by MAFK. Together with MAF, represses the transcription of genes under the control of the NFE2L2 oxidative stress pathway. Transcriptional regulator that acts as repressor or activator, depending on the context.
Class: Basic leucine zipper bZIP
Synonyms: HA2303; BTB and CNC homolog 1
Gene: BACH1
Target: Transcription regulator protein BACH1 (Bach1)
